Organism: Danio rerio
Source: Gene Ontology annotations
Aspect: biological process
Evidence codes: IBA biological aspect of ancestor; IEA electronic annotation; IMP mutant phenotype; ISS sequence or structural similarity

Genes annotated directly (10):
- dync1i2a (dynein, cytoplasmic 1, intermediate chain 2a): acts upstream of or within, IMP PMID:31079899
- irag2 (inositol 1,4,5-triphosphate receptor associated 2): involved in, IMP PMID:12874114
- ndc80 (NDC80 kinetochore complex component): involved in, ISS
- tacc1 (transforming, acidic coiled-coil containing protein 1): involved in, IEA
- sass6 (SAS-6 centriolar assembly protein): acts upstream of or within, IMP PMID:17950723
- clasp2 (cytoplasmic linker associated protein 2): involved in, ISS
- cep126 (centrosomal protein 126): involved in, IEA
- tacc2 (transforming, acidic coiled-coil containing protein 2): involved in, IEA
- stil (STIL centriolar assembly protein): acts upstream of or within, IMP PMID:17576815 | involved in, IBA
- bccip (BRCA2 and CDKN1A interacting protein): involved in, ISS

Genes annotated directly: involved in, IBA (7):
- aurkb (aurora kinase B)
- nuf2 (UF2 component of NDC80 kinetochore complex)
- dctn6 (dynactin subunit 6)
- ptpa (protein phosphatase 2 phosphatase activator)
- cep57l1 (centrosomal protein 57, like 1)
- plk2a (polo-like kinase 2a (Drosophila))
- dctn2 (dynactin subunit 2)

Further genes annotated to more specific terms (18):
abraxas1, abraxas2, afg2b, arhgef10, ccdc61, cep192, ewsr1a, kif11, kif23, map9, mzt1, spast, spice1, tpx2, vcp, wrap73, znf207a, znf207b

GO term: mitotic spindle organization
A process that is carried out at the cellular level which results in the assembly, arrangement of constituent parts, or disassembly of the microtubule spindle during a mitotic cell cycle.
Identifier: GO:0007052
Synonyms: mitotic spindle organisation; spindle organization and biogenesis during mitosis
Parent terms: is a spindle organization; is a microtubule cytoskeleton organization involved in mitosis
Child terms with annotated genes: mitotic spindle elongation (3); mitotic spindle disassembly (3); mitotic spindle assembly (18)
